Organism: Homo sapiens
Source: GenCC gene-disease validity submissions

Genes (1):
- STX11 (syntaxin 11): definitive (autosomal recessive, ClinGen) PMID:16582076 PMID:17525286; strong (autosomal recessive, Labcorp Genetics (formerly Invitae)) PMID:15703195 PMID:20486178; strong (autosomal recessive, PanelApp Australia) PMID:15703195 PMID:16278825

Disease: familial hemophagocytic lymphohistiocytosis 4
Identifier: MONDO:0011336
